Organism: Homo sapiens
Source: DoRothEA, low-confidence levels D and E
Confidence scale: A (highest, curated) to E (lowest, predicted from motifs or co-expression)

Confidence E, positive mode of regulation (133):
DPYSL5, UNC93A, DMRTB1, FEZF2, SPOCK3, BPIFA3, LHFPL3, KRTAP1-3, LCE1E, OLFM3, GABRG1, GNG13, KRTAP4-9, UNCX, C5orf47, CCDC70, LMAN1L, PRR35, RIT2, SNTG1, TMCO5A, POU3F4, SPACA7, IQCF3, CACNG2,
CIMIP1, KRTAP4-6, ZPBP2, CTXN3, GFAP, KRTAP4-8, GARIN5B, GABRG2, KRTAP3-2, KRTAP1-1, KCNJ4, KRTAP4-7, PHYHIPL, PRAME, ACTL6B, AMY1B, ELAVL4, LCE1B, GABRA6, SNCB, DEFB123, FAM25A, GARIN3, CLEC2A, GABRA3,
SPZ1, GRM4, TEX55, SPATA31D1, SCG3, SERPINB12, HCN4, SLC25A31, IL36G, CCER1, GRIA2, FABP7, ANKRD30A, ZIC1, CETN1, ADGRA1, PPP1R17, PLCZ1, TBC1D21, PTH, SYT16, ZIC2, SPATA3, SEMG2, NEUROD6,
CA10, SPHKAP, KIF2B, BANF2, CNPY1, LHX1, SLC32A1, SYNPR, CRH, CACNG7, CDK5R2, RGS7, SPACA1, HTR5A, VSTM2B, BARHL2, RPL10L, DMRTC2, GH2, PGLYRP3, SPMIP9, KCNJ9, MMD2, OTX2, CSN3,
CALN1, LCE1D, NEUROD1, LRRC10, GAD2, KRTAP9-4, SPATA16, CYLC1, LCE2D, FSHB, ACTL9, OTOS, ZIC3, SMR3B, SIX6, PAX3, SLC22A6, PPP1R2C, PDCL2, CYLC2, DAZL, CPN1, HTR2C, SPPL2C, PDHA2,
SPMAP2, RBMXL2, MYT1, NKX2-2, RNF113B, LHX3, KCNC1, ZIC4

Transcription factor: ZIC5 (Zic family zinc finger 5)
